PMC9644345-NIHMS1831963-supplement-2.xlsx-UP Lipid Signa-UP Lipid Signaling
Homo sapiens, Enrichr library Rummagene signatures

Study: PMC9644345
Set type: gene sets mined from supplementary tables of open-access papers
Resource: https://rummagene.com/

Labelled up (76):
- ACACA (acetyl-CoA carboxylase alpha)
- ADAMTS10 (ADAM metallopeptidase with thrombospondin type 1 motif 10)
- ADCY6 (adenylate cyclase 6)
- ALDH9A1 (aldehyde dehydrogenase 9 family member A1)
- ARAP3 (ArfGAP with RhoGAP domain, ankyrin repeat and PH domain 3)
- ARHGEF19 (Rho guanine nucleotide exchange factor 19)
- ARL4C (ARF like GTPase 4C)
- BASP1 (brain abundant membrane attached signal protein 1)
- BCAR1 (BCAR1 scaffold protein, Cas family member)
- CACNG7 (calcium voltage-gated channel auxiliary subunit gamma 7)
- CD47 (CD47 molecule)
- CGN (cingulin)
- CHD7 (chromodomain helicase DNA binding protein 7)
- CNKSR1 (connector enhancer of kinase suppressor of Ras 1)
- DNMT3A (DNA methyltransferase 3 alpha)
- DNMT3B (DNA methyltransferase 3 beta)
- DUSP5 (dual specificity phosphatase 5)
- EPHA1 (EPH receptor A1)
- FABP5 (fatty acid binding protein 5)
- FABP5P3 (fatty acid binding protein 5 pseudogene 3)
- FGD5 (FYVE, RhoGEF and PH domain containing 5)
- FGF5 (fibroblast growth factor 5)
- FOXJ1 (forkhead box J1)
- FOXO4 (forkhead box O4)
- FZD2 (frizzled class receptor 2)
- GJA1 (gap junction protein alpha 1)
- HAS2 (hyaluronan synthase 2)
- IGFBP3 (insulin like growth factor binding protein 3)
- IGFBP4 (insulin like growth factor binding protein 4)
- INSIG1 (insulin induced gene 1)
- IRS2 (insulin receptor substrate 2)
- KCNK1 (potassium two pore domain channel subfamily K member 1)
- KRT18 (keratin 18)
- LRP2 (LDL receptor related protein 2)
- MDFI (MyoD family inhibitor)
- MPP3 (MAGUK p55 scaffold protein 3)
- MSMO1 (methylsterol monooxygenase 1)
- NCS1 (neuronal calcium sensor 1)
- NR2F6 (nuclear receptor subfamily 2 group F member 6)
- NR3C1 (nuclear receptor subfamily 3 group C member 1)
- NR6A1 (nuclear receptor subfamily 6 group A member 1)
- OPTN (optineurin)
- OTX2 (orthodenticle homeobox 2)
- PBX1 (PBX homeobox 1)
- PCDH1 (protocadherin 1)
- PCSK9 (proprotein convertase subtilisin/kexin type 9)
- PDE2A (phosphodiesterase 2A)
- PFKL (phosphofructokinase, liver type)
- PITX2 (paired like homeodomain 2)
- PLCG2 (phospholipase C gamma 2)
- PLXNB1 (plexin B1)
- POU3F1 (POU class 3 homeobox 1)
- PRKAR2B (protein kinase cAMP-dependent type II regulatory subunit beta)
- PRKCB (protein kinase C beta)
- PTCH1 (patched 1)
- PTPRU (protein tyrosine phosphatase receptor type U)
- RAB25 (RAB25, member RAS oncogene family)
- RAPGEF5 (Rap guanine nucleotide exchange factor 5)
- RARG (retinoic acid receptor gamma)
- SALL2 (spalt like transcription factor 2)
- SCARB1 (scavenger receptor class B member 1)
- SKIL (SKI like proto-oncogene)
- SLC39A10 (solute carrier family 39 member 10)
- SMO (smoothened, frizzled class receptor)
- SNCA (synuclein alpha)
- SOX4 (SRY-box transcription factor 4)
- SPRED1 (sprouty related EVH1 domain containing 1)
- SPRY1 (sprouty RTK signaling antagonist 1)
- SUCLG2 (succinate-CoA ligase GDP-forming subunit beta)
- SV2A (synaptic vesicle glycoprotein 2A)
- SYT13 (synaptotagmin 13)
- TEAD2 (TEA domain transcription factor 2)
- TRIB2 (tribbles pseudokinase 2)
- TSPAN4 (tetraspanin 4)
- WIPF3 (WAS/WASL interacting protein family member 3)
- WNT8A (Wnt family member 8A)
